# perfusion

Organism: Homo sapiens
Source: Harmonizome dataset GeneRIF Biological Term Annotations
Set type: biological term
Association: gene-biological term associations from literature-supported statements describing functions of genes
Measurement: association by literature curation

Genes (58):
- ADIPOQ (adiponectin, C1Q and collagen domain containing)
- PDE3B (phosphodiesterase 3B)
- HGF (hepatocyte growth factor)
- CFH (complement factor H)
- HIF1A (hypoxia inducible factor 1 subunit alpha)
- TNF (tumor necrosis factor)
- ADRA2A (adrenoceptor alpha 2A)
- SLC6A4 (solute carrier family 6 member 4)
- PRKN (parkin RBR E3 ubiquitin protein ligase)
- PTGS2 (prostaglandin-endoperoxide synthase 2)
- BDNF (brain derived neurotrophic factor)
- ITGB2 (integrin subunit beta 2)
- COMT (catechol-O-methyltransferase)
- MAPT (microtubule associated protein tau)
- ADORA2B (adenosine A2b receptor)
- FABP4 (fatty acid binding protein 4)
- ADORA1 (adenosine A1 receptor)
- CXCR2 (C-X-C motif chemokine receptor 2)
- INS (insulin)
- NPPB (natriuretic peptide B)
- VASP (vasodilator stimulated phosphoprotein)
- TGFB1 (transforming growth factor beta 1)
- ADM (adrenomedullin)
- IAPP (islet amyloid polypeptide)
- ACE (angiotensin I converting enzyme)
- HSPB1 (heat shock protein family B (small) member 1)
- PROM1 (prominin 1)
- PGF (placental growth factor)
- FGF2 (fibroblast growth factor 2)
- TARDBP (TAR DNA binding protein)
- LCN2 (lipocalin 2)
- FGF8 (fibroblast growth factor 8)
- TNNT2 (troponin T2, cardiac type)
- NOS2 (nitric oxide synthase 2)
- ICAM1 (intercellular adhesion molecule 1)
- CRH (corticotropin releasing hormone)
- FLT1 (fms related receptor tyrosine kinase 1)
- RETN (resistin)
- EPO (erythropoietin)
- FABP3 (fatty acid binding protein 3)
- LRP1 (LDL receptor related protein 1)
- CXCR1 (C-X-C motif chemokine receptor 1)
- AKT1 (AKT serine/threonine kinase 1)
- APLN (apelin)
- TLR4 (toll like receptor 4)
- F8 (coagulation factor VIII)
- ATP7A (ATPase copper transporting alpha)
- NAMPT (nicotinamide phosphoribosyltransferase)
- HOXB5 (homeobox B5)
- HMGB1 (high mobility group box 1)
- APOE (apolipoprotein E)
- CD40LG (CD40 ligand)
- NOS3 (nitric oxide synthase 3)
- ADORA2A (adenosine A2a receptor)
- EDN1 (endothelin 1)
- PTX3 (pentraxin 3)
- HTR1B (5-hydroxytryptamine receptor 1B)
- VEGFA (vascular endothelial growth factor A)
